Organism: Homo sapiens
Source: DIANA-TarBase v9

Targets supported by HITS-CLIP (209):
ADAM22, ADGRE5, ADIPOR2, AFF4, AGO3, AKAP12, AKIRIN2, APLP2, APPBP2, ARF1, ARFGAP1, ARHGAP29, ARIH1, ARL8B, ARNT, ARPC5, ASNS, ATM, ATP2A2, ATP6AP2, ATXN7, AXL, BBS10, BCL6, BLVRB,
BRD8, BRINP1, BTBD10, CALD1, CAPRIN1, CCP110, CD9, CDC42BPA, CELSR3, CEP192, CHL1, CIAO2A, CNKSR2, CNOT9, COMMD10, COPA, COPG1, COX16, CSTF2T, CUX1, DBNDD2, DCUN1D4, DDHD2, DDX5, DDX56,
DENND4A, DIP2C, DLG2, DMTN, DOP1B, DSEL, DUSP16, DYNLL2, EGLN1, EHBP1, EIF3E, EIF4B, ELK1, EMP2, ENSG00000267228, ENSG00000283228, ENSG00000287856, ENSG00000288710, ENSG00000288894, EPHA5, ERBB4, FGFR3, FHL1, FOXK2, FRRS1L,
GABARAP, GAD1, GALNT1, GATA6, GDAP2, GM2A, GOLPH3, GTF3C4, GUCY1B1, GUF1, HAPSTR1, HDHD2, HNRNPA2B1, HYOU1, IFT74, IPCEF1, IQCB1, JUND, KDM2A, KIF5C, KPNA4, LPL, LRPPRC, MACF1, MACIR,
MAP1A, MED13, MEF2C, MEGF9, MPDZ, MPRIP, MSANTD7, NABP1, NANS, NBEAL1, NDST3, NDUFC1, NDUFS1, NIPBL, NNT, NPAS2, NRXN1, NRXN3, NT5DC3, OSBPL11, PBX3, PCBP1, PDHB, PEG10, PGK1,
PIK3R4, PJA2, PKM, PNMA8A, PPP1R12A, PRKAG1, PRKDC, PRUNE2, PSAT1, PSMB3, PSMD1, PTAR1, PTP4A2, PURB, RAD17, RANBP2, RCOR1, RFTN1, RIF1, RMND5A, SALL1, SARS1, SCAF4, SCN1A, SCN2A,
SCRN1, SECISBP2L, SEL1L, SERPINI1, SFPQ, SH3GL2, SLC22A17, SLC22A7, SLC38A1, SLC43A3, SLC4A7, SLC7A11, SLU7, SMAD7, SMARCA2, SMC3, SNUPN, SOCS6, SORCS3, SP4, SPATS2L, SPTBN1, STOM, STYX, SYNJ2BP-COX16,
SYS1-DBNDD2, SYT1, TARS1, TBCCD1, TCP1, TEAD1, TENM2, TGFBR1, TGIF1, THOC2, THSD7A, TMEM33, TMSB4X, TNKS2, TOMM70, TOP2B, TRA2B, TRABD, TRAM2, TRIM2, TRIM23, TRIM37, TTC17, UBA2, UGCG,
UNC80, USP14, UTRN, WARS2, XPC, YWHAZ, ZBTB33, ZDBF2, ZNF92

Targets supported by Luciferase Reporter Assay, Western Blot, qPCR (4):
- AKT3 (AKT serine/threonine kinase 3)
- TIMP2 (TIMP metallopeptidase inhibitor 2)
- PTEN (phosphatase and tensin homolog)
- CDKN1A (cyclin dependent kinase inhibitor 1A)

microRNA: hsa-miR-519a-5p
